Organism: Xenopus tropicalis
Source: Alliance of Genome Resources disease annotations
Evidence codes: IEA electronic annotation

Associated genes (1):
- hoxd13 (homeobox D13): implicated via orthology, IEA based on HOXD13 (Hsa)

Disease: brachydactyly type D
A brachydactyly characterized by short and broad terminal phalanges of the thumbs and big toes that has material basis in mutation in the HOXD13 gene on chromosome 2q31.1.
Identifier: DOID:0110971
Synonyms: BDD; stub thumb
Parent terms: is a brachydactyly; is a autosomal dominant disease
